Organism: Homo sapiens
Source: ChEA3 tissue library, all tissues
Content: genes co-expressed with the factor in samples of this tissue

Co-expressed genes (300):
USP17L20, USP17L11, USP17L6P, MUC5B, AC069513.1, USP17L22, REXO1L6P, ELOA3BP, ELOA3DP, CT47A12, NUTM2HP, RP11-497H16.5, MUC2, NUTM2B, RP11-1023L17.2, ARHGEF34P, POM121L6P, NPM1P27, NUTM2A, AC011330.5, SPDYE2B, RP11-1280N14.3, FAM90A24, GOLGA8K, SPDYE2,
TRBV23-1, SPDYE15, FCGBP, SPDYE10, TRAV13-1, RP11-974F13.5, IGHV3-62, GOLGA8H, GAL3ST2, CTAGE4, RPS3AP23, RP11-347C12.1, RP11-823P9.3, WNK4, ARHGEF35, USP17L9P, RP11-274B21.2, NBPF12, MUC4, NUTM2D, SPDYE6, LPA, STRCP1, NBPF10, RP11-124L9.1,
MROH2B, NPIPB5, DUX4L26, WDR64, SLC35G6, DUX4L34, AC243587.1, HMGN2P5, EIF3KP1, OTOP3, AGAP13P, RERGL, SLC34A3, SNRPCP20, AGAP4, CTD-2244C20.1, NBPF19, TBC1D3C, RP11-231C14.4, PRRT4, TP53I13, GOLGA8DP, DUX4L19, GOLGA6L5P, SH3GL1P3,
SPDYE4, MLNR, GOLGA8R, GOLGA8EP, NPIPB3, PMS2P11, GHRHR, SPATA31A3, SPATA31A6, NUTM2G, CTB-47B8.5, AC010150.1, RP11-958N24.2, PPOX, RENBP, DSPP, CNTROB, SPATA31A7, LRRC52, OR2A4, GOLGA6L3P, RP11-98J23.1, RP11-356C4.6, NPIPB4, PCTP,
AQP7P1, NBPF7P, ZNF354A, CDC27P3, RP4-559A3.7, GIGYF1, ELOA3P, RP11-1212A22.1, CT476828.21, CT476828.5, POM121L4P, CNKSR1, HERC2P3, PPIP5K1, ADAM21P1, AGAP9, AACSP1, LRRC37A2, PKD1P5, NBPF2P, AC000095.12, CLLU1-AS1, L3HYPDH, KATNIP, ZNF683,
UBTFL8, PROSER2, CKMT1A, CH17-5A7.1, CTD-2012J19.2, CACNA1H, NPIPB11, STAG3L3, ELOCP19, RP1-101G11.2, RP11-22B23.1, TBC1D3I, RP11-74E24.2, RP11-848G14.5, CTD-3145H4.1, SPDYE16, RP11-382H24.2, TMX3, RP11-334A14.2, IGBP1P3, NBPF26, SLC35E2A, RP11-1212A22.7, NPIPA1, IKBKGP1,
EGLN1, RP11-2J18.1, CHIC2, AC138035.3, RP11-486B10.4, AGAP6, TCP10L3, SPDYE1, RP11-566K19.9, TBC1D3P2, AGAP5, AGGF1P8, AP5M1, NCOR1, RPL23AP20, TMEM145, SPATA31A1, ACTRT2, POM121L7P, DUX4L9, XXBAC-BPG32J3.20, TBC1D3B, SPDYE5, SACK1E, RP11-160C18.2,
AC136616.1, RP11-166B2.1, PPIAL4F, AC010733.5, FAM90A12, REXO1L1P, CCDC12, HNRNPA1P15, RSPO4, RP11-1036E20.7, CTAGE15, SETP21, DDX18P5, RP11-63P12.2, YEATS4, PKD1P1, C4orf36, RP11-374M1.10, CYP2AB1P, NPIPB15, MST1R, AL161905.1, LMAN2L, IGHV1OR15-1, RP11-294C11.4,
OR4F3, PNKP, GARIN3, CDC27P1, KRT8P41, FUT6, EFCC1, GOLGA8F, LINC02898, HRNR, RPS3AP41, TRBJ1-6, RGPD8, GOLGA8Q, NPHS2, TRAJ34, PLEKHM1P1, TAS2R2, GSTA9P, FTH1P3, FAM120C, SLC9A3P3, SPATA31F2P, SNX18P25, RGPD4,
CRACR2A, AC130360.8, GOLGA6B, RP11-1223D19.5, CTB-134H23.2, TUBAP1, FHIP1B, AC138969.4, USP17L2, SLC43A1, FAM90A25P, NUDT7, TNPO1P3, HLA-F, PPP4R3C, DSG4, PRR23C, RNASEH1P2, TBC1D3P1, GRAMD4P7, AL078584.1, FAM186A, RP11-526D8.7, ELOA2, RP11-124L9.2,
RP11-100G15.12, TAS2R20, DUX4L18, RP11-69L16.5, RAB4B-EGLN2, GOLGA6L6, SRRM5, WNT9B, SYPL1, RP11-96C23.11, ACTG1P23, TMPRSS4, SUZ12P1, FCF1P7, RP11-252A24.8, CHMP6, OGG1, PPIAL4C, RP11-639F1.2, TBC1D3L, RPL7P44, LRRC37A17P, TRBV29-1, RP11-834C11.12, AC010886.2,
TPT1P6, MATK, RPS3AP25, CYP3A7-CYP3A51P, NPSR1, POTEB3, TRBJ2-4, GAS2L1P2, SWSAP1, AF111168.1, CHAF1B, BRF1, SLX1A, USH2A, TLCD5, TERB1, NT5C1B, GVQW1, AMY2B, CHRNB4, GOLGA6L10, SPANXN5, SPDYE3, C10orf120, SPATA31D1

Transcription factor: DUX4 (double homeobox 4)
